Gene set: hsa-miR-126-3p
Species: Homo sapiens
Database: Harmonizome dataset MiRTarBase microRNA Targets
Link: http://mirtarbase.mbc.nctu.edu.tw/php/detail.php?mirtid=MIRT006544
Set type: microRNA
Association: target gene-microRNA associations from low-throughput or high-throughput microRNA targeting studies
Measurement: association by data aggregation

Genes (30):
E2F1, DNMT1, PTPN7, PITPNC1, IRS1, VEGFA, RBMX, TWF1, HOXA9, PLK2, TOM1, SLC45A3, TWF2, MMP7, PIK3R2, EGFL7, SLC7A5, SPRED1, CRK, RGS3, SOX2, KRAS, VCAM1, CXCL12, MERTK,
ADAM9, IGFBP2, TEK, CCNE2, PGR
